# endocytic recycling

Organism: Homo sapiens
Source: Harmonizome dataset GO Biological Process Annotations 2025
Set type: biological process
Association: gene-biological process associations from curated gene annotations
Measurement: association by literature curation

The directed movement of membrane-bounded vesicles from recycling endosomes back to the plasma membrane where they are recycled for further rounds of transport. (Gene Ontology, GO_0032456)

Genes (65):
ACAP2, ANKRD27, ANKRD50, ARF6, ARL4C, ATP6AP1, BLTP1, CCDC22, CCDC93, CMTM6, DENND1A, DENND1B, DENND1C, EHD1, EHD2, EHD3, EHD4, EIPR1, ENTR1, EPS15, HGS, LMTK2, MICALL1, MICALL2, PTPN23,
RAB11FIP3, RAB11FIP4, RAB12, RAB13, RAB14, RAB17, RAB35, RAB43, RAB7A, RAB8A, RAB8B, SNF8, SNX12, SNX17, SNX27, SNX3, SNX30, SNX31, SNX4, SNX7, STX12, STX16, STX6, TRARG1, VAMP4,
VPS13B, VPS26A, VPS26C, VPS29, VPS35, VPS35L, VPS39, VPS50, VPS51, VPS52, VPS53, VTI1A, WASHC1, WASHC2C, WIPF3

Link: http://amigo.geneontology.org/amigo/term/GO:0032456
